Organism: Homo sapiens
Source: miEAA, miRTarBase mature

microRNAs (62):
hsa-miR-1253, hsa-miR-1277-5p, hsa-miR-144-5p, hsa-miR-186-5p, hsa-miR-19a-3p, hsa-miR-19b-3p, hsa-miR-21-5p, hsa-miR-2117, hsa-miR-23b-3p, hsa-miR-3148, hsa-miR-3163, hsa-miR-3179, hsa-miR-3202, hsa-miR-3613-3p, hsa-miR-3689d, hsa-miR-3692-3p, hsa-miR-371a-5p, hsa-miR-371b-5p, hsa-miR-372-5p, hsa-miR-373-5p, hsa-miR-374b-3p, hsa-miR-377-5p, hsa-miR-3908, hsa-miR-3942-5p, hsa-miR-410-3p,
hsa-miR-4252, hsa-miR-455-3p, hsa-miR-4668-5p, hsa-miR-4684-5p, hsa-miR-4703-5p, hsa-miR-4717-3p, hsa-miR-4747-5p, hsa-miR-495-3p, hsa-miR-5003-3p, hsa-miR-5011-5p, hsa-miR-5196-5p, hsa-miR-520f-5p, hsa-miR-548c-3p, hsa-miR-5688, hsa-miR-5692a, hsa-miR-5700, hsa-miR-597-3p, hsa-miR-6086, hsa-miR-6134, hsa-miR-616-5p, hsa-miR-6499-3p, hsa-miR-6507-5p, hsa-miR-6516-5p, hsa-miR-665, hsa-miR-6716-5p,
hsa-miR-6770-5p, hsa-miR-6807-5p, hsa-miR-6825-5p, hsa-miR-6840-3p, hsa-miR-6851-5p, hsa-miR-6880-5p, hsa-miR-7-1-3p, hsa-miR-7-2-3p, hsa-miR-7106-5p, hsa-miR-766-5p, hsa-miR-7847-3p, hsa-miR-9500

microRNA set: TGIF1
